# TG(18:3(6Z,9Z,12Z)/20:5(5Z,8Z,11Z,14Z,17Z)/18:3(9Z,12Z,15Z))

Organism: Homo sapiens
Source: Harmonizome dataset HMDB Metabolites of Enzymes
Set type: metabolite
Association: protein-metabolite associations by manual literature curation
Measurement: association by literature curation

Genes (34):
APOA5, MOGAT2, LIPE, APOA1, CETP, LPL, APOA4, DGAT2, SLC27A1, MTTP, LIPG, MOGAT1, MOGAT3, PNLIPRP1, APOB, P4HB, DGAT1, LIPF, CPT1B, PLB1, PNLIP, PNPLA4, LIPA, PNLIPRP2, APOC3,
PNPLA3, CD36, CPT2, APOE, CPT1A, MGLL, LIPC, CEL, CES1

Link: http://www.hmdb.ca/metabolites/HMDB53216
